# CCNT1 (cyclin T1)

Organism: Homo sapiens
Source: TransmiR v3, ChIP-seq

Level 1: binding at a predicted promoter (11):
hsa-mir-12136, hsa-mir-199a-1, hsa-mir-6089-1, hsa-mir-7150, hsa-mir-5188, hsa-mir-10396a, hsa-mir-6859-2, hsa-mir-3648-2, hsa-mir-601, hsa-mir-1302-10, hsa-mir-3183

Level 2: binding at a promoter supported by high-throughput data (3):
- hsa-mir-4655
- hsa-mir-4485
- hsa-mir-6859-3
